# PLK1 (polo like kinase 1)

Organism: Homo sapiens
Source: KEA3, GTEx.coexp library
Content: genes co-expressed with the kinase across GTEx samples

Co-expressed genes (300):
ACTL6A, ALYREF, ARHGAP11A, ASF1B, ASPM, ATAD2, ATAD5, AUNIP, AURKA, AURKB, BIRC5, BORA, BRCA1, BRCA2, BRIP1, BUB1, BUB1B, BUB3, C18orf54, C3orf38, C4orf46, C5orf34, C9orf40, CAPRIN1, CBX3,
CCDC138, CCDC150, CCDC18, CCDC34, CCDC77, CCNA2, CCNB1, CCNB2, CCNE1, CCNF, CCT2, CDC20, CDC25A, CDC25C, CDC45, CDC6, CDCA2, CDCA3, CDCA5, CDCA8, CDK1, CDKN3, CDT1, CENPA, CENPE,
CENPF, CENPH, CENPI, CENPK, CENPL, CENPM, CENPO, CENPU, CENPW, CEP152, CEP55, CEP72, CEP76, CHAF1A, CHEK1, CIP2A, CKAP2, CKAP2L, CKS1B, CKS2, CLSPN, CNOT1, CPSF3, CSE1L, CSNK1G1,
CSTF3-DT, DBF4, DDIAS, DDX39A, DEPDC1, DEPDC1-AS1, DEPDC1B, DIAPH3, DLGAP5, DMC1, DNMT1, DSN1, DTL, DTYMK, DUS2, E2F1, E2F7, ECT2, EME1, ERCC6L, ESCO2, EXO1, EXOSC3, EXOSC9, EZH2,
FAM111B, FANCA, FANCB, FANCD2, FANCG, FANCI, FANCM, FBXO43, FBXO5, FEN1, FIRRM, FOXM1, G2E3, GEN1, GINS1, GINS2, GINS4, GMPS, GSTCD, GTSE1, H2AX, H2AZ1, HASPIN, HAUS6, HAUS8,
HELLS, HJURP, HMGA1, HMGB2, HMMR, HROB, HYLS1, INCENP, INTS7, IQGAP3, ITPRIPL1, JPT1, KHSRP, KIAA0586, KIF11, KIF14, KIF15, KIF18A, KIF18B, KIF20A, KIF20B, KIF23, KIF24, KIF2A, KIF2C,
KIF4A, KIFC1, KNL1, KNTC1, KPNA2, KPNB1, LINC01572, LINC01775, LMNB1, LMNB2, LRR1, LYAR, MAD2L1, MASTL, MCM10, MCM2, MCM3, MCM4, MCM5, MCM6, MCM7, MCM8, MELK, MIS18A, MKI67,
MMS22L, MND1, MTFR2, MYBL2, NCAPD2, NCAPG, NCAPG2, NCAPH, NDC1, NDC80, NEIL3, NEK2, NSD2, NUDT1, NUF2, NUP155, NUP62, NUSAP1, OIP5, ORC1, ORC6, PAICS, PBK, PCLAF, PCNA,
PIF1, PIMREG, PKMYT1, PLK4, POC1A, POLA2, POLD1, POLE2, POLQ, POLR2D, POP1, PPIH, PRC1, PRIM1, PRR11, PSMC3IP, PSMG1, PTTG1, RACGAP1, RAD51, RAD51AP1, RAD54B, RAD54L, RAN, RANBP1,
RCC1, RFC3, RFC4, RFC5, RFWD3, RMI2, RNASEH2A, RPA3, RPL26L1, RRM1, RRM2, RUMY1, RUMY2, RUMY4, RUVBL1, SAAL1, SASS6, SCARNA22, SGO1, SGO2, SHCBP1, SKA1, SKA3, SLBP, SMC2,
SMC4, SMC6, SNORD17, SNRPD1, SPAG5, SPC24, SPC25, SPDL1, STIL, SUV39H2, TACC3, TCF19, TDP1, TEDC2, TFAM, TFDP1, TICRR, TIMELESS, TIPIN, TK1, TMEM277P, TMPO, TMPO-AS1, TONSL, TOP2A,
TOPBP1, TPX2, TRAIP, TRIM59, TRIP13, TROAP, TTK, TYMS, UBE2C, UBE2S, UBE2T, USP1, VRK1, WDHD1, WDR54, WDR76, XRCC2, ZBTB32, ZNF367, ZNF492, ZNF695, ZNF724, ZNF730, ZWILCH, ZWINT
